# Kayser-Fleischer ring

Organism: Homo sapiens
Source: Human Phenotype Ontology gene annotations

Grey-green or brownish-pigmented ring in the deep epithelial layers at the outer border of the cornea.

Genes with this phenotype in their diseases (1):
- ATP7B (ATPase copper transporting beta): Wilson disease (ORPHA:905, very frequent); Wilson disease (OMIM:277900, 9/17)

Identifier: HP:0200032
Synonyms: Fleischer's ring; Fleischer-Kayser ring; Fleischer-Struempell ring
Parent terms: is a Corneal opacity
